sarcoplasmic reticulum lumen
Danio rerio, Gene Ontology annotations

The volume enclosed by the membranes of the sarcoplasmic reticulum.

Identifier: GO:0033018
Parent terms: is a endoplasmic reticulum lumen; part of sarcoplasmic reticulum
Aspect: cellular component
Evidence codes: IBA biological aspect of ancestor; IEA electronic annotation; ISS sequence or structural similarity

Genes annotated directly (4):
- calua (calumenin a): located in, ISS; IEA
- casq1a (calsequestrin 1a): is active in, IBA | located in, IEA
- calub (calumenin b): located in, ISS; IEA
- casq1b (calsequestrin 1b): is active in, IBA | located in, IEA

Genes annotated directly: located in, IEA (4):
calr, srla, srlb, calr3b
